autosomal recessive dyskeratosis congenita 5
Mus musculus, Alliance of Genome Resources disease annotations

A dyskeratosis congenita that has material basis in an autosomal recessive mutation of the RTEL1 gene on chromosome 20q13.33.

Identifier: DOID:0070022
Synonyms: DKCB5
Parent terms: is a Autosomal Recessive Dyskeratosis Congenita
Evidence codes: IEA electronic annotation

Associated genes (1):
- Rtel1 (regulator of telomere elongation helicase 1): implicated via orthology, IEA based on RTEL1 (Hsa)
